smooth muscle contraction (GO:0006939)
Homo sapiens, miEAA, GO Annotations indirect mature

microRNAs (266):
hsa-miR-106a-3p, hsa-miR-1182, hsa-miR-122-3p, hsa-miR-122-5p, hsa-miR-1224-5p, hsa-miR-1237-3p, hsa-miR-1237-5p, hsa-miR-124-3p, hsa-miR-1247-3p, hsa-miR-1248, hsa-miR-126-3p, hsa-miR-1260b, hsa-miR-1267, hsa-miR-1272, hsa-miR-1273h-5p, hsa-miR-1277-5p, hsa-miR-128-1-5p, hsa-miR-128-2-5p, hsa-miR-129-5p, hsa-miR-1291, hsa-miR-1293, hsa-miR-1296-3p, hsa-miR-1301-3p, hsa-miR-1304-3p, hsa-miR-1307-3p,
hsa-miR-130a-3p, hsa-miR-130b-3p, hsa-miR-130b-5p, hsa-miR-1322, hsa-miR-135a-5p, hsa-miR-136-3p, hsa-miR-138-5p, hsa-miR-139-5p, hsa-miR-142-3p, hsa-miR-144-5p, hsa-miR-145-5p, hsa-miR-1468-3p, hsa-miR-146a-5p, hsa-miR-146b-5p, hsa-miR-148a-3p, hsa-miR-148b-3p, hsa-miR-149-3p, hsa-miR-155-5p, hsa-miR-181a-2-3p, hsa-miR-1827, hsa-miR-18a-5p, hsa-miR-190a-3p, hsa-miR-193b-3p, hsa-miR-1976, hsa-miR-200b-3p,
hsa-miR-200c-3p, hsa-miR-203a-3p, hsa-miR-223-5p, hsa-miR-224-5p, hsa-miR-2276-3p, hsa-miR-2276-5p, hsa-miR-25-5p, hsa-miR-26b-5p, hsa-miR-27a-3p, hsa-miR-27b-3p, hsa-miR-297, hsa-miR-299-3p, hsa-miR-300, hsa-miR-301a-3p, hsa-miR-301b-3p, hsa-miR-30a-5p, hsa-miR-30b-3p, hsa-miR-30b-5p, hsa-miR-30c-1-3p, hsa-miR-30c-2-3p, hsa-miR-30c-5p, hsa-miR-30d-5p, hsa-miR-30e-5p, hsa-miR-3116, hsa-miR-3135b,
hsa-miR-3150b-3p, hsa-miR-3151-5p, hsa-miR-3161, hsa-miR-3163, hsa-miR-3180-5p, hsa-miR-3192-5p, hsa-miR-32-3p, hsa-miR-328-5p, hsa-miR-331-3p, hsa-miR-335-5p, hsa-miR-340-5p, hsa-miR-34a-5p, hsa-miR-34c-5p, hsa-miR-3529-3p, hsa-miR-363-5p, hsa-miR-3652, hsa-miR-3663-3p, hsa-miR-3666, hsa-miR-367-5p, hsa-miR-3682-3p, hsa-miR-3688-3p, hsa-miR-3689a-3p, hsa-miR-3689a-5p, hsa-miR-3689b-3p, hsa-miR-3689b-5p,
hsa-miR-3689c, hsa-miR-3689e, hsa-miR-3689f, hsa-miR-3690, hsa-miR-3692-3p, hsa-miR-374a-3p, hsa-miR-377-5p, hsa-miR-379-3p, hsa-miR-380-3p, hsa-miR-3915, hsa-miR-3929, hsa-miR-411-3p, hsa-miR-424-5p, hsa-miR-4251, hsa-miR-4252, hsa-miR-4276, hsa-miR-4279, hsa-miR-4284, hsa-miR-4292, hsa-miR-4295, hsa-miR-4328, hsa-miR-4423-5p, hsa-miR-4430, hsa-miR-4447, hsa-miR-4448,
hsa-miR-4455, hsa-miR-4472, hsa-miR-4478, hsa-miR-4481, hsa-miR-4483, hsa-miR-4488, hsa-miR-4491, hsa-miR-4495, hsa-miR-449a, hsa-miR-449b-5p, hsa-miR-4504, hsa-miR-4520-5p, hsa-miR-454-3p, hsa-miR-4638-3p, hsa-miR-4638-5p, hsa-miR-4649-3p, hsa-miR-4657, hsa-miR-4659a-3p, hsa-miR-4659b-3p, hsa-miR-4662a-5p, hsa-miR-4684-3p, hsa-miR-4689, hsa-miR-4691-3p, hsa-miR-4697-5p, hsa-miR-4717-3p,
hsa-miR-4722-5p, hsa-miR-4723-5p, hsa-miR-4728-5p, hsa-miR-4745-5p, hsa-miR-4753-3p, hsa-miR-4753-5p, hsa-miR-4784, hsa-miR-4789-5p, hsa-miR-484, hsa-miR-485-5p, hsa-miR-490-5p, hsa-miR-491-5p, hsa-miR-5007-3p, hsa-miR-5011-5p, hsa-miR-504-3p, hsa-miR-5047, hsa-miR-506-3p, hsa-miR-5093, hsa-miR-5094, hsa-miR-511-3p, hsa-miR-513b-3p, hsa-miR-514b-5p, hsa-miR-515-5p, hsa-miR-5190, hsa-miR-519d-5p,
hsa-miR-519e-5p, hsa-miR-520a-5p, hsa-miR-525-5p, hsa-miR-526b-5p, hsa-miR-548aa, hsa-miR-548aj-5p, hsa-miR-548ap-3p, hsa-miR-548au-3p, hsa-miR-548aw, hsa-miR-548f-5p, hsa-miR-548g-5p, hsa-miR-548t-3p, hsa-miR-548x-5p, hsa-miR-549a-3p, hsa-miR-5581-3p, hsa-miR-567, hsa-miR-5695, hsa-miR-5698, hsa-miR-570-3p, hsa-miR-574-5p, hsa-miR-584-3p, hsa-miR-584-5p, hsa-miR-587, hsa-miR-589-5p, hsa-miR-593-3p,
hsa-miR-603, hsa-miR-6077, hsa-miR-6086, hsa-miR-6127, hsa-miR-625-3p, hsa-miR-6501-5p, hsa-miR-6507-5p, hsa-miR-660-5p, hsa-miR-665, hsa-miR-6731-5p, hsa-miR-6741-3p, hsa-miR-6742-5p, hsa-miR-6745, hsa-miR-6746-5p, hsa-miR-6748-5p, hsa-miR-6756-5p, hsa-miR-6766-5p, hsa-miR-6768-3p, hsa-miR-6771-5p, hsa-miR-6775-3p, hsa-miR-6779-5p, hsa-miR-6780a-5p, hsa-miR-6781-5p, hsa-miR-6785-5p, hsa-miR-6788-5p,
hsa-miR-6791-5p, hsa-miR-6795-5p, hsa-miR-6796-5p, hsa-miR-6799-5p, hsa-miR-6804-5p, hsa-miR-6808-5p, hsa-miR-6809-3p, hsa-miR-6825-5p, hsa-miR-6846-5p, hsa-miR-6848-5p, hsa-miR-6858-5p, hsa-miR-6867-5p, hsa-miR-6868-3p, hsa-miR-6870-5p, hsa-miR-6871-5p, hsa-miR-6873-5p, hsa-miR-6875-3p, hsa-miR-6878-5p, hsa-miR-6883-5p, hsa-miR-6884-5p, hsa-miR-6885-5p, hsa-miR-6887-5p, hsa-miR-6890-3p, hsa-miR-6892-3p, hsa-miR-6893-5p,
hsa-miR-7-5p, hsa-miR-7106-5p, hsa-miR-7109-5p, hsa-miR-7111-5p, hsa-miR-7153-5p, hsa-miR-7156-3p, hsa-miR-7160-5p, hsa-miR-744-3p, hsa-miR-8063, hsa-miR-8070, hsa-miR-8085, hsa-miR-887-5p, hsa-miR-9-5p, hsa-miR-93-5p, hsa-miR-940, hsa-miR-942-3p
